# endometrial cancer

Organism: Saccharomyces cerevisiae S288C
Source: Alliance of Genome Resources disease annotations
Evidence codes: IEA electronic annotation; IMP mutant phenotype; ISS sequence or structural similarity

A uterine cancer that is located in tissues lining the uterus.

Associated genes (17):
- CTS2 (putative chitinase): marker via orthology, IEA based on CHI3L1 (Hsa)
- MCD1 (kleisin alpha): implicated via orthology, IEA based on RAD21 (Hsa)
- MCM4 (MCM DNA helicase complex subunit MCM4): implicated, ISS based on MCM4 (Hsa) PMID:27794528
- MEC1 (protein kinase MEC1): implicated, IMP PMID:33742106; ISS based on ATM (Hsa), ATR (Hsa) PMID:33742106
- MIH1 (putative tyrosine protein phosphatase MIH1): marker via orthology, IEA based on CDC25B (Hsa) | implicated via orthology, IEA based on CDC25C (Hsa)
- MLH3 (mismatch repair protein MLH3): implicated via orthology, IEA based on MLH3 (Hsa)
- MRE11 (MRX complex nuclease subunit): implicated via orthology, IEA based on MRE11 (Hsa)
- MSH3 (mismatch repair protein MSH3): implicated via orthology, IEA based on MSH3 (Hsa)
- MSH6 (mismatch repair ATPase MSH6): implicated via orthology, IEA based on MSH6 (Hsa)
- NMA111 (Nma111p): marker via orthology, IEA based on HTRA2 (Hsa)
- PGM1 (phosphoglucomutase PGM1): implicated via orthology, IEA based on PGM1 (Hsa)
- PGM2 (phosphoglucomutase PGM2): implicated via orthology, IEA based on PGM1 (Hsa)
- POL2 (DNA polymerase epsilon catalytic subunit): implicated via orthology, IEA based on POLE (Hsa) | implicated, IMP PMID:29352080; IMP PMID:38219146; ISS based on POLE (Hsa) PMID:24525744; 2 more
- POL3 (DNA-directed DNA polymerase delta POL3): implicated, ISS based on POLD1 (Hsa) PMID:25827231
- SCH9 (serine/threonine protein kinase SCH9): implicated via orthology, IEA based on AKT2 (Hsa)
- TEL1 (DNA-binding protein kinase TEL1): implicated via orthology, IEA based on ATM (Hsa)
- TEP1 (putative phosphatidylinositol-3,4,5-trisphosphate 3-phosphatase): implicated via orthology, IEA based on Pten (Mmu)

Further genes annotated to more specific terms (34):
- BET1 (Bet1p)
- CCC2 (Cu(2+)-transporting P-type ATPase CCC2)
- CDC28 (cyclin-dependent serine/threonine-protein kinase CDC28)
- CLB1 (B-type cyclin CLB1)
- CLB2 (B-type cyclin CLB2)
- CLB3 (B-type cyclin CLB3)
- CLB4 (B-type cyclin CLB4)
- CLB5 (B-type cyclin CLB5)
- CLB6 (B-type cyclin CLB6)
- DUN1 (serine/threonine protein kinase DUN1)
- ENO1 (phosphopyruvate hydratase ENO1)
- ENO2 (phosphopyruvate hydratase ENO2)
- ERR1 (phosphopyruvate hydratase ERR1)
- ERR2 (phosphopyruvate hydratase ERR2)
- ERR3 (phosphopyruvate hydratase ERR3)
- FUS3 (mitogen-activated serine/threonine-protein kinase FUS3)
- HOS2 (histone deacetylase HOS2)
- HSH155 (U2 snRNP complex subunit HSH155)
- IPL1 (aurora kinase)
- KSS1 (mitogen-activated serine/threonine-protein kinase KSS1)
- LSB1 (Lsb1p)
- MLH1 (mismatch repair ATPase MLH1)
- MRK1 (putative serine/threonine protein kinase MRK1)
- MSH2 (mismatch repair ATPase MSH2)
- PIN3 (Pin3p)
- PKC1 (protein kinase C)
- RIM11 (serine/threonine protein kinase RIM11)
- RNR2 (ribonucleotide-diphosphate reductase subunit RNR2)
- RNR4 (ribonucleotide-diphosphate reductase subunit RNR4)
- SFT1 (Sft1p)
- SNT1 (Snt1p)
- SNU114 (U5 snRNP GTPase SNU114)
- STP22 (ubiquitin-binding ESCRT-I subunit protein STP22)
- TMA108 (Tma108p)

Identifier: DOID:1380
Synonyms: cancer of endometrium; cancer of the endometrium; endometrial Ca; endometrial cancers; endometrium cancer; endometrium cancers
Parent terms: is a endometriosis; is a uterine cancer; is a Endometrial Neoplasms
Child terms with annotated genes: endometrial carcinoma (34); gestational trophoblastic neoplasm (3)
